microRNA: mmu-miR-181a-1-3p
Species: Mus musculus
Database: DIANA-TarBase v9

Targets supported by HITS-CLIP (64):
Ctss, Pgd, Xpr1, Ncoa2, Tnrc6a, Trrap, Slk, Klhdc10, Pole, Supt5, Heatr5a, Rasgef1b, Etv6, Slc20a1, Tab2, Ogt, Ascc3, Cic, Slc27a1, Rictor, Ppp3cb, Gas2l3, Sash1, Gpi1, Rptor,
Arhgap15, Pafah1b1, Sephs2, Suz12, Lrp1, Eif3l, Atp6v0a2, Tnrc6c, Syngr1, Usp1, Nktr, Vps51, Vdac1, Huwe1, Ankrd44, Iqgap2, Pacs1, Igsf9, Manea, Gmip, Daam1, Pcm1, Pten, Atp2a2, Prpf39,
Zfx, Lgals8, Pnpla8, Zc3h4, Man2b1, Ipo5, Lrrc58, Eif3a, Slc5a3, Dcaf10, Ubr4, Tmem115, Hip1, Sfxn1
